CDP biosynthetic process
Dictyostelium discoideum, Gene Ontology annotations

The chemical reactions and pathways resulting in the formation of CDP, cytidine (5'-)diphosphate.

Identifier: GO:0046705
Synonyms: CDP anabolism; CDP biosynthesis; CDP formation; CDP synthesis
Parent terms: is a pyrimidine ribonucleoside diphosphate biosynthetic process; is a pyrimidine ribonucleotide biosynthetic process; is a CDP metabolic process
Aspect: biological process
Evidence codes: IBA biological aspect of ancestor; IDA direct assay

Genes annotated directly (1):
- pyrK (UMP-CMP kinase): involved in, IDA PMID:2156849; IBA
